striated muscle thin filament
Caenorhabditis elegans, Gene Ontology annotations

Filaments formed of actin and associated proteins; attached to Z discs at either end of sarcomeres in myofibrils.

Identifier: GO:0005865
Parent terms: is a myofilament; part of actin cytoskeleton; part of sarcomere
Child terms with annotated genes: troponin complex (8); muscle thin filament tropomyosin (1)
Aspect: cellular component
Evidence codes: HDA high-throughput direct assay; IBA biological aspect of ancestor; IDA direct assay

Genes annotated directly (10):
- atn-1 (Alpha-actinin, sarcomeric): located in, IDA PMID:22901814
- unc-87 (Protein unc-87): located in, IDA PMID:17684058; IDA PMID:7929573
- F53E2.2 (Actin-depolymerizing factor 1): located in, IDA PMID:11901171; IDA (part of body wall muscle cell) PMID:18984629
- unc-94 (Tropomodulin): is active in, IBA | located in, IDA (part of body wall muscle cell) PMID:18984629
- lev-11 (Levamisole resistant protein 11;Tropomyosin;Tropomyosin isoforms a/b/d/f;Tropomyosin isoforms c/e): located in, IDA PMID:11901171
- tmd-2 (Tropomodulin): is active in, IBA
- F15G9.1 (Suppressor protein SRP40): located in, HDA (part of body wall muscle cell) PMID:21611156
- act-3 (Actin-3): located in, IDA PMID:7929573
- vab-8 (Kinesin-like protein vab-8): located in, IDA PMID:9581759
- act-4 (Actin;Actin-4): located in, IDA PMID:22901814

Further genes annotated to more specific terms (8):
mup-2, tni-1, tni-3, tni-4, tnt-2, tnt-3, tnt-4, unc-27
